MP:0005387 immune system phenotype
Mus musculus, Enrichr library MGI Mammalian Phenotype 2017

Set type: genes associated with a phenotype

Genes (14):
- Arf3 (ARF GTPase 3)
- CYP4F12
- Fgf9 (fibroblast growth factor 9)
- Ikzf3 (IKAROS family zinc finger 3)
- Jam2 (junction adhesion molecule 2)
- Mat2a (methionine adenosyltransferase 2A)
- Miga1 (mitoguardin 1)
- Pibf1 (progesterone immunomodulatory binding factor 1)
- Ppp4r2 (protein phosphatase 4, regulatory subunit 2)
- Prkab1 (protein kinase, AMP-activated, beta 1 non-catalytic subunit)
- Stx3 (syntaxin 3)
- Tspo (translocator protein)
- Ube3c (ubiquitin protein ligase E3C)
- Zfp119a (zinc finger protein 119a)
